Gene set: ascites
Species: Homo sapiens
Database: Harmonizome dataset TISSUES Text-mining Tissue Protein Expression Evidence Scores
Description: Accumulation of serous fluid in the spaces between tissues and organs in the cavity of the abdomen. (BRENDA Tissue and Enzyme Source Ontology, BTO_0000091)
Set type: tissue
Association: protein-tissue associations from automated text-mining of biomedical literature
Measurement: association by text-mining

Genes (808):
ALB, PTGS2, NOS2, F2, TNF, TLR4, NFATC1, IL6, NFKBIA, REN, CTSK, AFP, TYMS, DHFR, JUN, IL1B, ACP3, HMOX1, TLR2, GPR176, ALPP, ALPG, ALPL, MYD88, MAPK8,
NPPA, TNFSF11, AKT1, MUC21, TRAF6, MMP9, YBX1, HMGB1, STAT1, ADA, DCSTAMP, GOT1, ABCA1, ODC1, VEGFA, NFAT5, CASP3, TLR9, GOT2, MAPK3, IL2, GABARAP, SOD2, AVP, CAT,
EPCAM, TLR3, DACH1, CALCR, IL10, TP53, CCL2, FOS, LY96, MAPK14, TNFRSF11B, CD4, IRAK1, AK5, FPGS, FOLR2, CRP, PARP1, PLA2G1B, FN1, TGFB1, TOP1, IRF3, PNMA2, MSLN,
CD79A, SST, MMP2, STAT3, ANXA5, JAK2, DNAH8, MPO, AMD1, BAX, DECR1, TSPO, SRC, PPARG, REL, RNASEH2A, CD86, GGT1, GPX5, GPX4, UMPS, PLAU, SCARB1, CTSB, GPX1,
ABCG1, ICAM1, SYK, TLR6, IFNA1, FOLR1, CREB1, LPAR2, PLG, F3, FTL, TXNL1, KLK6, CSF1R, FTH1, PTGER4, INS, CXCL8, APOE, DDX41, SERPINC1, IRF1, OCSTAMP, ERBB2, SPG7,
LPA, CXCL10, APOA1, RHAG, BCHE, RELA, HK1, NFE2L2, IL1A, HPD, DCK, CALB2, CARD17P, ALOX5, CASP9, CD44, ACE, F5, KRT7, NT5E, CASP8, GSTA2, CD40, PKLR, TBP,
OSCAR, THY1, CDH1, GSTA1, TF, GLS2, GSTA3, GSTA4, ACP5, MAP2K1, PKM, KNG1, SCARB2, GLS, CSF2, ABCB1, CD36, TLR7, WFDC2, EGFR, TLR1, CP, MRC1, SLC11A1, MUC4,
HSPA4, CD80, VEGFC, NFKBIB, CDA, REV3L, IKBKB, H3C13, RPS3, H3C15, H3C14, CSN1S1, CTSD, TCIRG1, ADK, LYZ, NOC4L, TNFRSF1A, IFNB1, RMI2, PPAT, LAMP1, SERPINA1, CCL3, PTGS1,
LBP, TNFRSF11A, HSF1, CSF1, GLB1, IL2RA, SOCS3, MTOR, DCTD, PLA2G2A, ESR1, DTWD2, HRAS, AQP2, KRT20, SMS, ITGAM, CALM3, CALM2, CALM1, RELT, CEBPD, C5AR1, FAU, CA2,
COL18A1, SRM, ASRGL1, PFKM, MAP3K7, RAB21, PAOX, NAA50, IL4, GAPDH, SIK3, TNFSF10, MRPL40, BIRC5, TFRC, ARG1, FLT1, NCAM1, HP, CLCN7, H2AC20, H2AC18, H2AC19, OSTM1, CD68,
MIF, EDN1, UCK2, HPR, DHODH, SERPING1, S100A6, ATP12A, TIRAP, ATP4A, OLR1, PCNA, BCL2L1, TXN, TKT, ETS2, ITGA2, GMPS, HCK, NLRP4, AVPR2, PRDX5, PTPRO, PTGES, CD19,
SLC6A6, HBB, ZFPL1, FASLG, PLA2G10, OCIAD2, PLAT, RPS6KA5, STAT6, APRT, PYGB, KEAP1, PYGL, CCND1, PYGM, UPP1, POLR2C, POLA1, CXCL9, CD9, HMGA2, ELANE, LCE1C, SEBOX, UCK1,
UCKL1, KLKB1, TGM2, CXCL12, GCG, PPP1CA, PIGA, SOCS1, HLA-B, MITF, F8, IFT70B, MUC1, GSR, CCL22, IL6R, CCR1, CEBPB, KLK1, HSPA9, HBA2, RAC3, DCAF6, RAC1, SLC40A1,
NR3C1, HBA1, MAP3K8, CD163, HIGD2A, TICAM2, SPP1, HSP90AA1, NOS3, IRAK4, SPIRE1, BRCA1, GART, LDHAL6B, PSMC6, HIF1A, LGALS7, AIM2, LALBA, CEP83, NOX1, TNFRSF1B, TDO2, RAB20, TENT4A,
SH3BP2, POLE, CFI, KDR, PNP, GUSB, MX1, DTYMK, STING1, KRAS, CD22, PCLAF, CDKN2A, FOSL1, RRN3, CTPS2, PLD2, JUNB, AQP1, CTRL, LIF, RETREG3, CTSS, MGAM, HDAC9,
LAP3, CCL4, MAF, CAMP, PRSS58, PGR, OR1L1, TMEM132D, LPAL2, CHKA, VILL, LRRC25, RAPGEF3, SMUG1, KAT5, SPI1, PIDD1, VCAM1, LIG4, CXCL2, SEH1L, RIPK1, LDHAL6A, OSBPL8, CD34,
EMP2, FEM1A, GPI, SLC17A5, PEX6, H2AC8, H2AC4, QTRT1, PSMC1, POLI, CCL5, LDLR, CARHSP1, GPR45, TAB3, LCN9, HSPD1, JAK1, ATP6V0D2, IL12B, AIFM1, GAGE1, G6PC1, POLD1, MOSPD1,
DEFB123, CD24, CSNK2B, HBE1, SAT1, CAD, ATF6, TREM1, PTGDS, NBPF10, PROS1, MEFV, CYB561A3, LIG1, HK3, HNRNPL, CPXM1, PAIP2, EIF2AK3, TCN2, TG, OCIAD1, IFNA2, FFAR4, ANTXR2,
TTR, PTPN11, MANEAL, MIR146A, P2RX7, ZHX2, XIAP, EEF2, ADSS2, SRCIN1, INPP5D, MMD2, KLHL25, NCR3, DDIT3, GPNMB, IFIT1, SERPINE1, BTK, KLK5, LATS1, IRF8, BCKDHA, F12, NPPB,
MAPK11, H2BC18, H2BC26, H2BC9, H2BC5, GCLC, MAPKAPK2, FGR, PNPLA2, H2BC1, NEU2, GUCA2A, DEFB114, RPL41, IL32, CD53, PLA2G4A, ANTXR1, LMAN1, BLM, NLRC5, TMPRSS15, RAB40C, H2BC4, H2BC7,
NOD2, IREB2, PTHLH, CTH, CCNB1, DUSP2, DMRTA1, KLF4, ADM, ABCC3, TIMP2, IGF1, TIMP1, GPR68, PTH, NPC1, RBM6, CBL, MARCHF3, PTEN, CXCL14, EDNRA, TNFSF13B, MT3, SLC11A2,
MAPT, CDK4, LPL, PTPRC, CNR2, TYROBP, GGT2P, DHDH, PRKAR1A, GNRH1, RNASEL, CASKIN1, EIF4EBP1, WT1, AHCY, JUND, ADAM17, ZSCAN10, MBTPS1, AKR1B1, CSK, ATG5, MKKS, MET, ADSL,
LCN2, IFIT2, HAMP, CD38, PPARA, LDHB, CTPS1, USP42, ALPI, RB1, FOXP3, IMMT, SP1, SH3GL2, SFMBT1, CDK2, IDO1, GAGE12I, HK2, MUCL1, MMP10, IL18, PXN, LDHC, GPR18,
ANXA1, ANAPC16, MFGE8, ARL6IP4, NFATC2, PAPSS1, CCL18, PTX4, ZNF233, ZNF239, PRKDC, CDKN1A, HLA-A, CR2, KRT8, SLC50A1, RGS2, XKR4, ANO6, HSPE1, SCNN1B, MPIG6B, SERPINB6, EIF3A, NOX3,
TBK1, NINJ1, H2AX, CTSC, SLC2A1, BAGE2, GRHL1, ENPP2, EIF3CL, CCL7, NPTN, CELA1, RPAP3, CREBBP, PROM1, CD247, SLPI, VTCN1, LGALS4, CASP10, GPR63, IL23A, PTPN12, ELAVL1, CXCL1,
EGR1, FUT4, FDPS, NRAS, BCL2, LIG3, PIAS3, PTPRD, PRIM1, MSR1, DNASE1, CISH, SELE, PRB3, DDX24, PGF, PRSS1, ANO10, CX3CR1, KLK10, G6PD, TOP3A, AIRE, MMP3, ARHGEF5,
GLO1, CDX2, LIN9, CEP120, MST1, ISOC1, TNFAIP8, GP2, PRDX1, MYC, ZBP1, SLC37A2, MAP2K3, OR4F29, IDH3G, RNF112, NPC2, CAMK2B, SERPINF2, SERPINA4, HIGD1A, GAB2, SHMT1, RAB30, DNTT,
PPIC, CD276, CELA3B, LOX, MAPK8IP3, PCSK5, ST6GAL1, HPX, CCR2, TLR5, CDC42, PTPA, ANXA2, MMP11, RNASE1, RHOU, AMFR, CHGA, B2M, LRPAP1, ACTG1, IDH3A, NR3C2, DVL2, AGER,
GPR135, IGHV3-30, CLEC7A, VLDLR, TRAF1, KDM8, THBD, AOPEP, PAIP1, L1CAM, SPON2, GCH1, CTSA, PSG6, PIAS1, HDC, ALG8, SLC5A3, GNPNAT1, MME, IDH2, ITGB3, IDH3B, HOOK3, LTF,
FADD, RPS6KB1, HERC4, IL17A, DNAJC7, NQO1, CD69, KLK13, LPO, CCR5, TAB1, OR5K2, MTHFD1L, CST3, TRIB1, FECH, GSTP1, NOM1, SIGLEC15, RGS10, BRCA2, JDP2, FEN1, CDKN2B, CPN1,
CD5, PSG9, PTAFR, SLAMF8, CSNK2A1, CDH3, H4C5, H4C8, H4C2, H4C3, H4C9, H4C11, H4C12, H4C15, H4C4, H4C6, H4C1, H4C14, H4C16, H4C13, SCGB1A1, RPS6, LDHA, CHST14, C1D,
ZNF675, LGALS1, FXR1, UGP2, PFKP, GYS2, TM4SF1, GYS1, ILF3, CAPN1, GLUD2, CPS1, PKHD1, BARD1, MAT2A, TAF8, GLUD1, PARG, NAGA, MAT1A, NRL, CSH1, CSH2, CAPNS1, PYCR1,
AOX1, RGMA, JAG2, SLC4A1, MGAT4C, OTC, GSS, OXT
